Organism: Homo sapiens
Source: DSigDB
Evidence: kinase inhibitor profiling, Roche panel

Targets (2):
- LYN (LYN proto-oncogene, Src family tyrosine kinase): Ki 6.30957 nM
- FRK (fyn related Src family tyrosine kinase): Ki 3.98107 nM

Compound: CHEMBL259922
